Organism: Mus musculus
Source: Gene Ontology annotations
Aspect: biological process
Evidence codes: IBA biological aspect of ancestor; IDA direct assay; IEA electronic annotation; IMP mutant phenotype; ISO sequence orthology; ISS sequence or structural similarity

Genes annotated directly (12):
- Cnot7 (CCR4-NOT transcription complex, subunit 7): involved in, IMP PMID:19716330; ISS; IEA; ISO
- Ago2 (argonaute RISC catalytic subunit 2): involved in, IMP PMID:19716330
- Zfp36 (zinc finger protein 36): involved in, IMP PMID:20595389; IDA PMID:21278420; ISS; IEA; 1 more
- Tnrc6b (trinucleotide repeat containing 6b): involved in, IBA; IEA; ISO
- Btg2 (BTG anti-proliferation factor 2): acts upstream of or within, ISO
- Tnrc6c (trinucleotide repeat containing 6c): involved in, ISS; IBA; ISO
- Tnrc6a (trinucleotide repeat containing 6a): involved in, ISS; IBA
- Tob1 (transducer of ErbB-2.1): involved in, ISS; IEA; ISO
- Eif4enif1 (eukaryotic translation initiation factor 4E nuclear import factor 1): involved in, ISS; IEA; ISO
- Cnot1 (CCR4-NOT transcription complex, subunit 1): involved in, ISS; IEA; ISO
- Pabpc1 (poly(A) binding protein, cytoplasmic 1): involved in, IMP PMID:19716330
- Cpeb3 (cytoplasmic polyadenylation element binding protein 3): involved in, ISS; ISO

GO term: positive regulation of nuclear-transcribed mRNA poly(A) tail shortening
Any process that increases the frequency, rate or extent of poly(A) tail shortening of a nuclear-transcribed mRNA. Poly(A) tail shortening is the decrease in length of the poly(A) tail of an mRNA from full length to an oligo(A) length.
Identifier: GO:0060213
Parent terms: is a regulation of nuclear-transcribed mRNA poly(A) tail shortening; is a positive regulation of mRNA catabolic process
Regulates: positively regulates nuclear-transcribed mRNA poly(A) tail shortening
